Organism: Homo sapiens
Source: miEAA, NPInter mature

microRNAs (6):
- hsa-miR-526b-3p
- hsa-miR-34c-5p
- hsa-miR-519d-3p
- hsa-miR-186-3p
- hsa-miR-361-3p
- hsa-miR-542-3p

microRNA set: AL139385.1
